autosomal recessive nonsyndromic deafness 66
Mus musculus, Alliance of Genome Resources disease annotations

An autosomal recessive nonsyndromic deafness that has material basis in mutation in the DCDC2 gene on chromosome 6p22.

Identifier: DOID:0110517
Synonyms: autosomal recessive deafness 66; AUTOSOMAL RECESSIVE NONSYNDROMIC HEARING LOSS 66; DFNB66
Parent terms: is a autosomal recessive nonsyndromic deafness
Evidence codes: IEA electronic annotation

Associated genes (1):
- Dcdc2a (doublecortin domain containing 2a): implicated via orthology, IEA based on DCDC2 (Hsa)
